microRNA set: regulation of neuron death (GO:1901214)
Species: Homo sapiens
Database: miEAA, GO Annotations indirect mature

microRNAs (444):
hsa-miR-142-5p hsa-miR-6500-3p hsa-miR-15b-5p hsa-miR-4671-3p hsa-miR-4324 hsa-miR-508-5p hsa-miR-6742-5p hsa-miR-4722-3p hsa-miR-6846-5p hsa-miR-6828-5p hsa-miR-221-3p hsa-miR-4279 hsa-miR-518c-5p hsa-miR-1247-3p hsa-miR-302a-3p hsa-miR-4259 hsa-miR-3130-5p hsa-miR-106a-3p hsa-miR-4443 hsa-miR-520d-3p hsa-miR-4476 hsa-miR-6764-3p hsa-miR-4252 hsa-miR-146a-3p hsa-miR-3145-5p
hsa-miR-383-3p hsa-miR-5699-3p hsa-miR-627-3p hsa-miR-595 hsa-miR-23b-3p hsa-miR-1200 hsa-miR-525-5p hsa-miR-4797-5p hsa-miR-2861 hsa-miR-5092 hsa-miR-4714-5p hsa-miR-4298 hsa-miR-3674 hsa-miR-520a-3p hsa-miR-4768-5p hsa-miR-1262 hsa-miR-100-5p hsa-miR-4680-3p hsa-miR-4665-5p hsa-miR-5690 hsa-miR-5197-5p hsa-miR-6791-3p hsa-miR-486-3p hsa-miR-624-3p hsa-miR-579-3p
hsa-miR-513b-5p hsa-miR-5590-3p hsa-miR-191-5p hsa-miR-27b-3p hsa-miR-7977 hsa-miR-146a-5p hsa-miR-6876-5p hsa-miR-23a-3p hsa-miR-6747-3p hsa-miR-3664-3p hsa-miR-9500 hsa-miR-8085 hsa-miR-16-5p hsa-miR-302d-5p hsa-miR-34c-5p hsa-miR-615-5p hsa-miR-6792-5p hsa-miR-6824-3p hsa-miR-339-5p hsa-miR-664b-3p hsa-miR-3659 hsa-miR-542-3p hsa-miR-216a-3p hsa-miR-4257 hsa-miR-302b-5p
hsa-miR-944 hsa-miR-3187-5p hsa-miR-153-5p hsa-miR-548u hsa-miR-6853-5p hsa-miR-302c-3p hsa-miR-5696 hsa-miR-424-5p hsa-miR-532-3p hsa-miR-6829-3p hsa-miR-1237-3p hsa-miR-1285-3p hsa-miR-335-5p hsa-miR-4695-3p hsa-miR-6879-3p hsa-miR-320a-3p hsa-miR-651-3p hsa-miR-4731-5p hsa-miR-20b-5p hsa-miR-3175 hsa-miR-7-5p hsa-miR-7156-3p hsa-miR-548am-3p hsa-miR-106b-5p hsa-miR-518a-5p
hsa-miR-711 hsa-miR-6720-5p hsa-miR-7851-3p hsa-miR-890 hsa-miR-4695-5p hsa-miR-130a-3p hsa-miR-214-3p hsa-miR-548ao-3p hsa-miR-6869-5p hsa-miR-6086 hsa-miR-549a-3p hsa-miR-219b-3p hsa-miR-215-5p hsa-miR-99a-5p hsa-miR-1228-5p hsa-miR-3116 hsa-miR-1976 hsa-miR-1250-3p hsa-miR-2467-3p hsa-miR-8065 hsa-miR-1225-3p hsa-miR-6777-5p hsa-miR-3606-3p hsa-miR-186-5p hsa-miR-1260b
hsa-miR-590-3p hsa-miR-1286 hsa-miR-32-5p hsa-miR-3666 hsa-miR-4295 hsa-miR-6079 hsa-miR-4738-3p hsa-miR-6840-3p hsa-miR-4719 hsa-miR-6077 hsa-miR-6777-3p hsa-miR-500b-3p hsa-miR-520b-3p hsa-miR-34b-3p hsa-miR-4658 hsa-miR-1224-3p hsa-miR-181b-5p hsa-miR-520c-3p hsa-miR-5693 hsa-miR-429 hsa-miR-939-3p hsa-miR-98-5p hsa-miR-548c-3p hsa-miR-155-5p hsa-miR-4438
hsa-miR-4775 hsa-miR-4706 hsa-miR-3678-3p hsa-miR-484 hsa-miR-103a-3p hsa-miR-564 hsa-miR-4518 hsa-miR-19b-3p hsa-miR-302d-3p hsa-miR-548j-3p hsa-miR-1299 hsa-miR-4724-5p hsa-miR-504-3p hsa-miR-512-3p hsa-miR-619-5p hsa-miR-4432 hsa-miR-1227-5p hsa-miR-7704 hsa-miR-3667-5p hsa-miR-548ah-5p hsa-miR-5189-5p hsa-miR-4694-3p hsa-miR-382-5p hsa-miR-6504-3p hsa-miR-922
hsa-miR-15a-5p hsa-miR-452-5p hsa-miR-548t-5p hsa-miR-6847-5p hsa-miR-526b-3p hsa-miR-582-5p hsa-miR-148b-5p hsa-miR-219a-2-3p hsa-miR-875-3p hsa-miR-17-5p hsa-miR-7109-5p hsa-miR-365b-3p hsa-miR-548d-3p hsa-miR-1180-5p hsa-miR-92a-3p hsa-miR-3652 hsa-miR-4537 hsa-miR-7853-5p hsa-miR-1252-5p hsa-miR-4254 hsa-miR-548ah-3p hsa-miR-365a-3p hsa-miR-4697-3p hsa-miR-4674 hsa-miR-4469
hsa-miR-377-5p hsa-miR-1275 hsa-miR-6807-5p hsa-miR-6790-5p hsa-miR-3135b hsa-miR-4421 hsa-miR-92a-1-5p hsa-miR-7848-3p hsa-miR-1185-2-3p hsa-miR-6817-3p hsa-miR-658 hsa-miR-1248 hsa-miR-3929 hsa-miR-1912-3p hsa-miR-5093 hsa-miR-200b-3p hsa-miR-93-5p hsa-miR-4284 hsa-miR-451a hsa-miR-578 hsa-miR-3124-3p hsa-miR-451b hsa-miR-92b-3p hsa-miR-454-3p hsa-miR-4796-3p
hsa-miR-4486 hsa-miR-1205 hsa-miR-760 hsa-miR-3152-3p hsa-miR-6751-5p hsa-miR-342-3p hsa-miR-4701-3p hsa-miR-4478 hsa-miR-6511a-5p hsa-miR-153-3p hsa-miR-4524b-3p hsa-miR-6849-3p hsa-miR-3121-3p hsa-miR-6812-3p hsa-miR-26b-5p hsa-miR-19a-3p hsa-miR-548aw hsa-miR-6128 hsa-miR-615-3p hsa-miR-3197 hsa-miR-4697-5p hsa-miR-3940-3p hsa-miR-6501-3p hsa-miR-4488 hsa-miR-5586-3p
hsa-miR-548aj-3p hsa-miR-505-3p hsa-miR-4781-3p hsa-miR-4496 hsa-miR-4260 hsa-miR-873-5p hsa-miR-4437 hsa-miR-3671 hsa-let-7f-2-3p hsa-miR-495-5p hsa-miR-3662 hsa-miR-653-3p hsa-miR-4482-5p hsa-miR-450b-5p hsa-miR-2276-5p hsa-miR-449b-3p hsa-miR-6801-5p hsa-miR-510-5p hsa-miR-6727-3p hsa-miR-326 hsa-miR-582-3p hsa-miR-25-5p hsa-miR-7151-3p hsa-miR-571 hsa-miR-122-5p
hsa-miR-4768-3p hsa-miR-192-5p hsa-miR-548h-3p hsa-miR-580-3p hsa-miR-195-5p hsa-miR-4691-3p hsa-miR-6742-3p hsa-miR-665 hsa-miR-6506-5p hsa-miR-144-3p hsa-miR-330-5p hsa-miR-4668-5p hsa-miR-6892-3p hsa-miR-1228-3p hsa-miR-7114-3p hsa-miR-302b-3p hsa-miR-4735-5p hsa-miR-186-3p hsa-miR-1295b-5p hsa-miR-4661-3p hsa-miR-544b hsa-miR-548ae-3p hsa-miR-4722-5p hsa-miR-660-3p hsa-miR-550b-2-5p
hsa-miR-6884-5p hsa-miR-7110-3p hsa-miR-1260a hsa-miR-3609 hsa-miR-766-3p hsa-miR-6889-5p hsa-miR-106a-5p hsa-miR-100-3p hsa-miR-298 hsa-miR-1227-3p hsa-miR-130b-3p hsa-miR-4696 hsa-miR-490-3p hsa-miR-485-5p hsa-miR-17-3p hsa-miR-200c-3p hsa-miR-4781-5p hsa-miR-520h hsa-miR-128-3p hsa-miR-548bb-3p hsa-miR-6508-3p hsa-miR-527 hsa-miR-4799-5p hsa-miR-889-3p hsa-miR-3158-5p
hsa-miR-3191-5p hsa-miR-3911 hsa-miR-567 hsa-miR-513a-5p hsa-miR-4640-5p hsa-miR-520g-3p hsa-miR-1827 hsa-miR-4539 hsa-miR-5589-5p hsa-miR-497-5p hsa-miR-183-5p hsa-miR-1287-5p hsa-miR-1255b-2-3p hsa-miR-4789-3p hsa-miR-6848-5p hsa-miR-8087 hsa-miR-3681-3p hsa-miR-5787 hsa-miR-3161 hsa-miR-2054 hsa-miR-4725-5p hsa-miR-6499-3p hsa-miR-599 hsa-miR-3148 hsa-miR-302e
hsa-miR-6731-5p hsa-miR-4505 hsa-miR-6868-3p hsa-miR-548az-5p hsa-miR-105-5p hsa-miR-223-3p hsa-miR-6833-3p hsa-miR-4649-3p hsa-miR-512-5p hsa-miR-548n hsa-miR-3133 hsa-miR-6728-3p hsa-miR-519d-3p hsa-miR-4263 hsa-miR-935 hsa-miR-576-5p hsa-miR-24-3p hsa-miR-107 hsa-miR-513a-3p hsa-miR-4749-5p hsa-miR-6512-3p hsa-miR-6838-5p hsa-miR-124-3p hsa-miR-1298-5p hsa-miR-612
hsa-miR-7161-5p hsa-miR-4430 hsa-miR-203a-3p hsa-miR-425-5p hsa-miR-642a-5p hsa-miR-548ac hsa-miR-455-3p hsa-miR-193b-3p hsa-miR-4433a-3p hsa-miR-376c-3p hsa-miR-4504 hsa-miR-513c-3p hsa-miR-125a-5p hsa-miR-4773 hsa-miR-6787-3p hsa-miR-2681-5p hsa-miR-1185-1-3p hsa-miR-7855-5p hsa-miR-4753-3p hsa-miR-1237-5p hsa-miR-301b-3p hsa-miR-6884-3p hsa-miR-6736-5p hsa-miR-1184 hsa-miR-3655
hsa-miR-130b-5p hsa-miR-301a-3p hsa-miR-6776-5p hsa-miR-548x-3p hsa-miR-373-3p hsa-miR-4793-3p hsa-miR-196a-3p hsa-miR-548z hsa-miR-20a-5p hsa-miR-6860 hsa-miR-510-3p hsa-miR-488-3p hsa-miR-1910-3p hsa-miR-218-5p hsa-miR-3614-5p hsa-miR-1233-3p hsa-miR-7703 hsa-miR-18a-3p hsa-miR-27a-3p hsa-miR-4726-5p hsa-miR-372-3p hsa-miR-544a hsa-let-7g-3p hsa-miR-21-5p hsa-miR-196a-5p
hsa-miR-6803-5p hsa-miR-6516-5p hsa-miR-1302 hsa-miR-548aq-3p hsa-miR-526b-5p hsa-miR-5089-5p hsa-miR-4668-3p hsa-miR-205-5p hsa-miR-4746-3p hsa-miR-1266-5p hsa-miR-6738-3p hsa-miR-650 hsa-miR-520e-3p hsa-miR-7160-5p hsa-miR-3612 hsa-miR-661 hsa-miR-520a-5p hsa-miR-1296-3p hsa-miR-6873-3p
